# D-aspartate oxidase activity

Organism: Homo sapiens
Source: Gene Ontology annotations
Aspect: molecular function
Evidence codes: EXP inferred from experiment; IBA biological aspect of ancestor; IDA direct assay; IEA electronic annotation

Catalysis of the reaction: D-aspartate + H2O + O2 = H2O2 + NH4+ + oxaloacetate.

Genes annotated directly (1):
- DDO (D-aspartate oxidase): enables, IDA PMID:20603179; EXP PMID:23391306; IDA PMID:25747990; IDA PMID:28393897; 11 more

Identifier: GO:0008445
Parent terms: is a D-amino-acid oxidase activity
